Set: atrial fibrillation
Species: Homo sapiens
Database: Harmonizome dataset GWASdb SNP-Phenotype Associations
Description: A heart conduction disease that is characterized by uncoordinated electrical activity in the heart's upper chambers (the atria), which causes the heartbeat to become fast and irregular and has symptoms palpitations, weakness, fatigue, lightheadedness, dizziness, confusion, shortness of breath and chest pain. (Human Disease Ontology, DOID_0060224)
Link: http://jjwanglab.org/gwasdb/gwasdb2/gwasdb2/go_trait/HP:0005110
Set type: phenotype
Association: gene-phenotype associations by manual GWAS curation
Measurement: genetic association by data aggregation from genome-wide association and other genetic association studies

Genes (259):
STX4, KAT8, BCL7C, STX1B, VKORC1, MYH6, SETD1A, KIAA1755, ITGAM, CD46, CCDC141, CYP2C9, SYT10, FADS1, KCNN3, PYCARD, FUS, FBXL19, HCN4, BCKDK, ZFHX3, ITGAX, RNF40, SYNE2, CHRM2,
NKX2-5, SRCAP, CAV1, CYP2C18, CEP85L, PRR14, AOPEP, CYP2C19, ITGAL, CYP4F2, FNDC3B, RFX4, CPNE8, CYP2C8, TFPI, RBFOX1, FAM149B1, WNT8A, PDE11A, TBX5, CES1, MTHFR, CPNE5, TMEM135, PADI3,
SLC35F1, ACTN4, ARHGAP24, SCN10A, CNTN5, GIGYF1, OSBP2, GCH1, KCNMA1, LNPK, CLCNKA, LRRC63, SERPINI1, DCP1A, SMAD3, TMEM132D, DAB2IP, FABP7, CA10, EFNA5, ARRB1, PRKG1, PITX2, MAPK1, ZNF385D,
ST8SIA2, DOCK4, HPX, ITPR2, MAGI1, CHD6, CMYA5, KIAA1549L, PIEZO2, CTNNA2, NRG1, IL12B, ELAVL2, TP73, WDR86, LGALS4, CNPY3, LDAH, RASGRF1, ARHGEF3, NCEH1, TK1, PTK2, MYH11, MAP2,
ANKRD33B, CDH4, MBD5, ZFPM2, SLC2A4, CACNA1C, PARP12, VWA3B, GALNT17, EBF1, SLC38A8, CSMD1, RALYL, TENM4, ELANE, PRKCH, HS3ST4, P2RX7, MCPH1, APOA2, LAMA1, DRD2, KLHL21, MTPN, GABRR1,
SEC31B, KLHL1, ALK, TCF21, TGFB2, KCNQ1, LINGO2, TMEM87B, ITGA1, NCOA1, MAP3K5, CACNB2, PPP2R2B, ITGA9, SERPINB11, HSD17B12, CYFIP2, RAB40C, EML6, ACTA2, SGCZ, ALG9, TCF7L1, NKAIN2, PIGQ,
SSUH2, LAMB1, PPM1H, FAS, TMEM232, RNLS, ANTXR1, ZNF516, TNFRSF10D, AGPAT5, CLMN, CPQ, NCALD, TRIM67, OPCML, DLG2, GRM5, VAV3, ACYP2, TRPM5, FAXC, PIP5K1B, SULT2A1, TUBA8, CHKB,
ATP1A2, IDE, BTK, SDHB, SDHA, SPEG, ADORA3, SPEN-AS1, NPPA, CRYAB, GJA5, FGG, CENPO, TAFA2, TRAF1, ABL2, DLGAP5, VPS13B, IL1RAP, NACA, PRPF3, NCKIPSD, CDKN1A, LGR5, NLRP12,
TBC1D1, RYR2, BCL2, SORCS1, COPS5, TGFBR3, KCTD10, PCSK6, STARD3NL, ADGRV1, ACER3, RNF157, SERPINA2, CLCN6, IP6K2, MMS19, MYOCD, IL6R, BRINP3, PMVK, LIPA, ADRB3, SLC2A10, UPB1, BAZ1B,
CDKN2B-AS1, GHSR, KCNH8, GAS7, PLXNA4, MSI1, CPA6, ACSM1, HIF1A, CSF3R, IGSF21, PPP4C, APOB, TERF1, PCSK5, LPAR1, GABRA4, NAE1, RUNX1, MSH3, CABIN1, TRIM55, IKBKB, DEPTOR, NUCB2,
COL4A1, SLC25A20, PDE8A, TTN, FOXO1, ABCB1, CPS1, TNFRSF9, GNAI1
